pantothenate kinase activity
Dictyostelium discoideum, Gene Ontology annotations

Catalysis of the reaction: ATP + pantothenate = ADP + D-4'-phosphopantothenate.

Identifier: GO:0004594
Parent terms: is a kinase activity; is a phosphotransferase activity, alcohol group as acceptor
Aspect: molecular function
Evidence codes: IBA biological aspect of ancestor; IEA electronic annotation

Genes annotated directly (1):
- DDB_G0290401 (pantothenate kinase): enables, IEA; IBA
